Set: GOBP_REGULATION_OF_ALCOHOL_BIOSYNTHETIC_PROCESS
Species: Homo sapiens
Database: MSigDB 2026.2.Hs, GO biological process
Description: regulation of alcohol biosynthetic process
Exact source: GO:1902930

Members (55):
- ABCG1 (ATP binding cassette subfamily G member 1)
- ABCG4 (ATP binding cassette subfamily G member 4)
- ADCYAP1R1 (ADCYAP receptor type I)
- APOE (apolipoprotein E)
- AQP8 (aquaporin 8)
- AVPR1B (arginine vasopressin receptor 1B)
- BMP2 (bone morphogenetic protein 2)
- BMP5 (bone morphogenetic protein 5)
- BMP6 (bone morphogenetic protein 6)
- CD244 (CD244 molecule)
- CHLSN (cholesin)
- CLCN2 (chloride voltage-gated channel 2)
- CYP7A1 (cytochrome P450 family 7 subfamily A member 1)
- DAB2 (DAB adaptor protein 2)
- DGKQ (diacylglycerol kinase theta)
- DKK3 (dickkopf Wnt signaling pathway inhibitor 3)
- ERLIN1 (ER lipid raft associated 1)
- ERLIN2 (ER lipid raft associated 2)
- FGF1 (fibroblast growth factor 1)
- GNAI1 (G protein subunit alpha i1)
- GPER1 (G protein-coupled estrogen receptor 1)
- GPR146 (G protein-coupled receptor 146)
- H6PD (hexose-6-phosphate dehydrogenase/glucose 1-dehydrogenase)
- INSIG1 (insulin induced gene 1)
- KPNB1 (karyopherin subunit beta 1)
- LHCGR (luteinizing hormone/choriogonadotropin receptor)
- LPCAT3 (lysophosphatidylcholine acyltransferase 3)
- MAPK1 (mitogen-activated protein kinase 1)
- MARCHF6 (membrane associated ring-CH-type finger 6)
- MBTPS1 (membrane bound transcription factor peptidase, site 1)
- MBTPS2 (membrane bound transcription factor peptidase, site 2)
- MIR182 (microRNA 182)
- MIR185 (microRNA 185)
- MIR30C1 (microRNA 30c-1)
- MIR342 (microRNA 342)
- MIR548P (microRNA 548p)
- MIR96 (microRNA 96)
- MIR98 (microRNA 98)
- NTSR1 (neurotensin receptor 1)
- P2RY1 (purinergic receptor P2Y1)
- P2RY6 (pyrimidinergic receptor P2Y6)
- PAQR3 (progestin and adipoQ receptor family member 3)
- PLEK (pleckstrin)
- PRKAA1 (protein kinase AMP-activated catalytic subunit alpha 1)
- PRKACA (protein kinase cAMP-activated catalytic subunit alpha)
- PTH (parathyroid hormone)
- PTH1R (parathyroid hormone 1 receptor)
- QKI (QKI, KH domain containing RNA binding)
- REST (RE1 silencing transcription factor)
- SCAP (SREBF chaperone)
- SEC14L2 (SEC14 like lipid binding 2)
- SNCA (synuclein alpha)
- SREBF1 (sterol regulatory element binding transcription factor 1)
- SREBF2 (sterol regulatory element binding transcription factor 2)
- WNT4 (Wnt family member 4)
